Organism: Homo sapiens
Source: Harmonizome dataset CCLE Cell Line Gene Mutation Profiles
Set type: cell line
Association: gene-cell line associations by mutation of gene in cell line
Measurement: gene mutation by hybrid capture sequencing

Genes (125):
DGKB, VEGFC, PAK3, FLI1, BUB1, ADGRG4, FBN2, CASTOR3P, CHRNA5, GRIA3, NCAM1, TNFRSF1B, NEK3, ULK4, TESK2, MLH1, NYNRIN, ASPH, SEPTIN6, PPP3CB, CCNB1IP1, PPARA, SPEN, TTN, APC,
CREB3L2, LATS2, KALRN, ROBO2, HNF1A, TLR3, PLD1, CHD1, GAK, UBE3B, STIL, SIK3, ABCA3, HSP90B1, CDK11B, GLI2, XPO5, PRKDC, TNFRSF11B, PTEN, CACNA1F, RECQL4, TMEM123, HIF1A, TAL1,
ALS2, XPA, SP110, CSPG4, TBK1, PDGFRA, KLK7, NR1H2, MAP2K1, AXL, ATF2, PKN2, PIK3C3, INSRR, UBR5, AKAP12, NIN, ERC1, TP63, MYLK, MECOM, BRAF, ADCK1, CEP43, PAX3,
ADAMTSL3, CACNB2, MAP3K19, ETV1, ITPR2, LAMP1, CLTCL1, PRCC, MALT1, THRAP3, CAMKK2, PDE4DIP, MAML3, ILK, EXT2, DRD2, NPM1, NEK8, BIRC3, FGFR3, PRKD2, KAT6B, ATRX, RIPK1, ADAM28,
NFIA, EPHA4, KIAA1549, DLC1, CTBP2, FN1, AAK1, AURKC, PIK3C2G, CHEK2, SET, ATF1, CLK4, PRKCA, MAP3K14, CHD8, JAG1, PRKAA1, CDKN1A, NOS3, VCPIP1, TP53, TLE1, EPHA6, ALPK1

Gene set: KMBC2
cell line derived from urinary_tract (Cancer Cell Line Encyclopedia)
